regulation of protein kinase B signaling (GO:0051896)
Mus musculus, miEAA, GO Annotations indirect mature

microRNAs (80):
mmu-miR-148a-3p, mmu-miR-181a-5p, mmu-miR-486a-5p, mmu-miR-15a-5p, mmu-miR-568, mmu-miR-696, mmu-miR-1a-3p, mmu-miR-466m-5p, mmu-miR-223-3p, mmu-miR-370-3p, mmu-miR-340-5p, mmu-miR-2136, mmu-miR-144-3p, mmu-miR-410-3p, mmu-miR-18a-5p, mmu-miR-3473c, mmu-miR-362-5p, mmu-miR-7b-5p, mmu-miR-466h-5p, mmu-miR-214-3p, mmu-miR-1970, mmu-miR-466l-3p, mmu-miR-6902-3p, mmu-miR-204-5p, mmu-miR-362-3p,
mmu-miR-494-3p, mmu-miR-132-3p, mmu-miR-152-3p, mmu-miR-374b-5p, mmu-miR-377-3p, mmu-miR-7026-3p, mmu-miR-666-3p, mmu-miR-668-3p, mmu-miR-23a-5p, mmu-miR-26a-5p, mmu-miR-499-5p, mmu-miR-7008-3p, mmu-miR-149-5p, mmu-miR-335-3p, mmu-miR-743a-3p, mmu-miR-687, mmu-miR-466f-5p, mmu-miR-344d-3p, mmu-miR-17-5p, mmu-miR-669c-3p, mmu-miR-365-3p, mmu-miR-669m-5p, mmu-miR-212-5p, mmu-miR-466j, mmu-miR-224-5p,
mmu-miR-212-3p, mmu-miR-188-5p, mmu-miR-99b-5p, mmu-miR-26b-5p, mmu-miR-217-5p, mmu-miR-21a-5p, mmu-miR-24-3p, mmu-miR-324-3p, mmu-miR-467f, mmu-miR-9-5p, mmu-miR-369-3p, mmu-miR-216a-5p, mmu-miR-19b-3p, mmu-miR-34b-5p, mmu-miR-466f-3p, mmu-miR-124-3p, mmu-miR-743b-3p, mmu-miR-343, mmu-miR-124-5p, mmu-miR-329-3p, mmu-miR-3473a, mmu-miR-19a-3p, mmu-miR-218-5p, mmu-miR-466q, mmu-miR-301a-3p,
mmu-miR-205-5p, mmu-miR-155-5p, mmu-miR-20a-5p, mmu-miR-194-5p, mmu-miR-344e-3p
